amyotrophic lateral sclerosis type 20
Caenorhabditis elegans, Alliance of Genome Resources disease annotations

An amyotrophic lateral sclerosis with juvenile onset that has material basis in mutation in the HNRNPA1 gene on chromosome 12.

Identifier: DOID:0060211
Synonyms: ALS20; amyotrophic lateral sclerosis 20
Parent terms: is a amyotrophic lateral sclerosis
Evidence codes: IEA electronic annotation

Associated genes (2):
- hrpa-1 (Heterogeneous nuclear ribonucleoprotein A1): implicated via orthology, IEA based on HNRNPA1 (Hsa)
- msi-1 (RNA-binding protein Musashi homolog 1): implicated via orthology, IEA based on HRP1 (Sce)
